Organism: Xenopus tropicalis
Source: Gene Ontology annotations
Aspect: biological process
Evidence codes: IBA biological aspect of ancestor; IEA electronic annotation

Genes annotated directly (1):
- rfk (riboflavin kinase): acts upstream of or within, IEA | involved in, IBA

GO term: FMN biosynthetic process
The chemical reactions and pathways resulting in the formation of FMN, the oxidized form of flavin mononucleotide (riboflavin 5'-(dihydrogen phosphate)), which acts as a coenzyme for a number of oxidative enzymes including NADH dehydrogenase.
Identifier: GO:0009398
Synonyms: FMN anabolism; FMN biosynthesis; FMN formation; FMN synthesis
Parent terms: is a ribonucleoside monophosphate biosynthetic process; is a ribonucleotide biosynthetic process; is a flavin-containing compound biosynthetic process; is a FMN metabolic process
